Organism: Homo sapiens
Source: CellMarker 2.0
Tissue: Skin
Condition: normal

Marker genes (1):
- PITX1 (paired like homeodomain 1): experiment (PMID 32494013)

Cell type: Pharyngeal arch 1 mesenchyme cell, Skin
Papers: Hair-bearing human skin generated entirely from pluripotent stem cells. Nature 2020 (PMID 32494013)
